Organism: Homo sapiens
Source: Human Reference Atlas ASCT+B tables
Organ: blood pelvis

Gene markers (6):
- PGLYRP1 (peptidoglycan recognition protein 1)
- ORM1 (orosomucoid 1)
- S100A12 (S100 calcium binding protein A12)
- FCN1 (ficolin 1)
- MMP9 (matrix metallopeptidase 9)
- ITGAM (integrin subunit alpha M)

Protein markers (8):
CD11b+ CD13+ CD15+ CD16- CD24+ CD43+ CD49d+ CD66b+

Cell type: neutrophil, blood pelvis
Located in: Blood
